Organism: Homo sapiens
Source: Human Protein Atlas

Genes (457):
- AARD (alanine and arginine rich domain containing protein): (cell type enhanced, 21.3 nCPM)
- ABCA4: (group enriched, 686.3 nCPM)
- ABCC5: (cell type enhanced, 822.8 nCPM)
- AC007325.2: (cell type enhanced, 4.3 nCPM)
- ACBD5: (cell type enhanced, 187.6 nCPM)
- ACOT11: (cell type enhanced, 243.0 nCPM)
- ACP5: (cell type enhanced, 149.2 nCPM)
- ACTR3C: (cell type enhanced, 144.9 nCPM)
- ADAD2: (cell type enhanced, 268.6 nCPM)
- ADORA2B: (cell type enhanced, 59.7 nCPM)
- ADRA2B: (cell type enhanced, 8.5 nCPM)
- ADRA2C: (cell type enhanced, 29.8 nCPM)
- ADTRP: (cell type enhanced, 311.2 nCPM)
- AGA: (cell type enhanced, 72.5 nCPM)
- AHCYL2: (cell type enhanced, 848.3 nCPM)
- AIFM3: (cell type enhanced, 12.8 nCPM)
- ALDH1A3: (cell type enhanced, 315.5 nCPM)
- ALDH6A1 (aldehyde dehydrogenase 6 family member A1): (cell type enhanced, 162.0 nCPM)
- ALDH9A1: (cell type enhanced, 225.9 nCPM)
- AMIGO1 (adhesion molecule with Ig like domain 1): (cell type enhanced, 12.8 nCPM)
- ANKRD18B: (cell type enhanced, 25.6 nCPM)
- APLP1: (cell type enhanced, 174.8 nCPM)
- APLP2: (cell type enhanced, 1364.1 nCPM)
- APOLD1: (cell type enhanced, 238.7 nCPM)
- ARL9: (cell type enhanced, 59.7 nCPM)
- ARMC9: (cell type enhanced, 481.7 nCPM)
- ASB13: (cell type enhanced, 174.8 nCPM)
- ASPNAT: (cell type enhanced, 38.4 nCPM)
- ATG4C: (cell type enhanced, 302.7 nCPM)
- ATP10B: (cell type enhanced, 2621.7 nCPM)
- ATP1B2: (group enriched, 213.1 nCPM)
- ATP6V0E2: (cell type enhanced, 187.6 nCPM)
- BCAT1: (cell type enhanced, 328.2 nCPM)
- BCO1: (cell type enriched, 375.1 nCPM)
- BDH2: (cell type enhanced, 68.2 nCPM)
- BEST1: (group enriched, 2067.5 nCPM)
- BHMT2: (cell type enhanced, 144.9 nCPM)
- BIVM-ERCC5: (cell type enhanced, 4.3 nCPM)
- BMP4: (cell type enriched, 289.9 nCPM)
- BMP7 (bone morphogenetic protein 7): (cell type enhanced, 362.4 nCPM)
- BOC: (cell type enhanced, 225.9 nCPM)
- BTC: (cell type enhanced, 76.7 nCPM)
- C1GALT1C1L: (cell type enhanced, 4.3 nCPM)
- C22orf31: (cell type enhanced, 8.5 nCPM)
- CA14: (group enriched, 196.1 nCPM)
- CACNA1D: (cell type enhanced, 716.2 nCPM)
- CACNB2: (cell type enhanced, 2600.4 nCPM)
- CACNB4: (cell type enhanced, 294.1 nCPM)
- CALCOCO2: (cell type enhanced, 413.5 nCPM)
- CCDC177: (cell type enhanced, 4.3 nCPM)
- CCDC33: (cell type enhanced, 51.2 nCPM)
- CCDC51: (cell type enhanced, 81.0 nCPM)
- CCDC60: (cell type enhanced, 140.7 nCPM)
- CD207: (group enriched, 4.3 nCPM)
- CD96: (cell type enhanced, 127.9 nCPM)
- CDH3: (cell type enhanced, 264.3 nCPM)
- CDHR1: (cell type enhanced, 42.6 nCPM)
- CDO1: (group enriched, 200.4 nCPM)
- CFAP161 (cilia and flagella associated protein 161): (cell type enhanced, 191.8 nCPM)
- CHADL: (cell type enhanced, 46.9 nCPM)
- CHRNA3: (cell type enhanced, 503.0 nCPM)
- CITED4 (Cbp/p300 interacting transactivator with ED-rich tail 4): (cell type enhanced, 238.7 nCPM)
- CLCN2: (cell type enhanced, 85.3 nCPM)
- CLCN4: (cell type enhanced, 106.6 nCPM)
- CLDN19: (group enriched, 98.0 nCPM)
- CLEC4M: (cell type enhanced, 4.3 nCPM)
- CLIC6: (group enriched, 856.9 nCPM)
- CLIP4: (cell type enhanced, 336.8 nCPM)
- CLTRN: (cell type enhanced, 4.3 nCPM)
- CNBD1: (group enriched, 375.1 nCPM)
- CNGB3: (group enriched, 771.6 nCPM)
- CNTN3: (cell type enhanced, 549.9 nCPM)
- COL20A1: (group enriched, 93.8 nCPM)
- COL4A3: (cell type enhanced, 592.6 nCPM)
- COL8A1: (cell type enhanced, 873.9 nCPM)
- COL8A2: (cell type enhanced, 72.5 nCPM)
- COL9A2: (cell type enhanced, 68.2 nCPM)
- COLEC12: (cell type enhanced, 294.1 nCPM)
- COMMD7: (cell type enhanced, 4.3 nCPM)
- COQ10A: (cell type enhanced, 51.2 nCPM)
- CPT1C: (cell type enhanced, 42.6 nCPM)
- CPT2 (carnitine palmitoyltransferase 2): (cell type enhanced, 63.9 nCPM)
- CPXM2: (cell type enhanced, 127.9 nCPM)
- CRACD: (cell type enhanced, 366.6 nCPM)
- CRX: (group enriched, 370.9 nCPM)
- CRYGN: (cell type enhanced, 8.5 nCPM)
- CSF1R: (cell type enhanced, 102.3 nCPM)
- CSPG5: (cell type enhanced, 225.9 nCPM)
- CSRNP3: (cell type enhanced, 379.4 nCPM)
- CST3: (cell type enhanced, 11782.8 nCPM)
- CTBS: (cell type enhanced, 89.5 nCPM)
- CTNNAL1: (cell type enhanced, 439.1 nCPM)
- CTSD: (cell type enhanced, 55.4 nCPM)
- CTSK: (cell type enhanced, 238.7 nCPM)
- CYP27A1: (cell type enhanced, 298.4 nCPM)
- CYTL1: (cell type enhanced, 25.6 nCPM)
- DAAM1: (cell type enhanced, 1155.3 nCPM)
- DBP (D-box binding PAR bZIP transcription factor): (cell type enhanced, 102.3 nCPM)
- DDR2 (discoidin domain receptor tyrosine kinase 2): (cell type enhanced, 306.9 nCPM)
- DENND2A: (cell type enhanced, 306.9 nCPM)
- DMRTA1: (cell type enhanced, 42.6 nCPM)
- DOCK7: (cell type enhanced, 694.9 nCPM)
- DRD4: (cell type enhanced, 42.6 nCPM)
- DUSP4: (cell type enhanced, 136.4 nCPM)
- DUSP6 (dual specificity phosphatase 6): (cell type enhanced, 392.2 nCPM)
- DYNC1I1: (cell type enhanced, 588.3 nCPM)
- EFEMP1: (cell type enhanced, 370.9 nCPM)
- EFR3B: (cell type enhanced, 537.1 nCPM)
- EHHADH: (cell type enhanced, 85.3 nCPM)
- ENPP2: (group enriched, 2391.5 nCPM)
- ENPP5: (cell type enhanced, 76.7 nCPM)
- ENSG00000250644: (cell type enhanced, 4.3 nCPM)
- ENSG00000269035: (group enriched, 76.7 nCPM)
- ENSG00000279983: (cell type enhanced, 12.8 nCPM)
- ENSG00000283149: (cell type enhanced, 4.3 nCPM)
- ENSG00000285526: (cell type enhanced, 4.3 nCPM)
- ENSG00000288520: (cell type enhanced, 21.3 nCPM)
- ERMN: (group enriched, 716.2 nCPM)
- EXOC1L: (cell type enhanced, 4.3 nCPM)
- F2RL2: (cell type enhanced, 17.1 nCPM)
- FADS1: (cell type enhanced, 187.6 nCPM)
- FADS2 (fatty acid desaturase 2): (cell type enhanced, 183.3 nCPM)
- FAM107A: (cell type enhanced, 153.5 nCPM)
- FAM161A: (cell type enhanced, 162.0 nCPM)
- FAM221A: (cell type enhanced, 251.5 nCPM)
- FAM241B: (cell type enhanced, 29.8 nCPM)
- FAM89A: (cell type enhanced, 85.3 nCPM)
- FGF17: (cell type enhanced, 4.3 nCPM)
- FGF2: (cell type enhanced, 132.2 nCPM)
- FGFRL1: (cell type enhanced, 42.6 nCPM)
- FHIT: (cell type enhanced, 2591.9 nCPM)
- FICD: (cell type enhanced, 72.5 nCPM)
- FLRT2 (fibronectin leucine rich transmembrane protein 2): (cell type enhanced, 788.6 nCPM)
- FLVCR2: (cell type enhanced, 370.9 nCPM)
- FNDC5: (cell type enhanced, 42.6 nCPM)
- FOXD1 (forkhead box D1): (cell type enhanced, 21.3 nCPM)
- FOXRED2: (cell type enhanced, 51.2 nCPM)
- FRMD5: (cell type enhanced, 567.0 nCPM)
- FRZB: (group enriched, 1492.0 nCPM)
- FYB2: (cell type enhanced, 567.0 nCPM)
- FZD2: (cell type enhanced, 12.8 nCPM)
- GALNT1 (polypeptide N-acetylgalactosaminyltransferase 1): (cell type enhanced, 430.6 nCPM)
- GALNT11: (cell type enhanced, 443.3 nCPM)
- GALP: (cell type enhanced, 4.3 nCPM)
- GAP43: (cell type enhanced, 81.0 nCPM)
- GDF11 (growth differentiation factor 11): (cell type enriched, 413.5 nCPM)
- GEM: (cell type enhanced, 400.7 nCPM)
- GEN1 (GEN1 structure-specific endonuclease): (cell type enhanced, 119.4 nCPM)
- GGA2: (cell type enhanced, 264.3 nCPM)
- GJA1: (cell type enhanced, 260.0 nCPM)
- GLDC: (cell type enhanced, 230.2 nCPM)
- GMPR: (cell type enhanced, 358.1 nCPM)
- GNS: (cell type enhanced, 247.3 nCPM)
- GOLGA6B: (group enriched, 4.3 nCPM)
- GOT2: (cell type enhanced, 294.1 nCPM)
- GPM6A: (cell type enhanced, 2110.2 nCPM)
- GPNMB: (cell type enhanced, 183.3 nCPM)
- GPR143: (cell type enhanced, 123.6 nCPM)
- GPR61: (cell type enhanced, 38.4 nCPM)
- GPSM1: (cell type enhanced, 46.9 nCPM)
- GRPR: (cell type enhanced, 4.3 nCPM)
- GSDMA: (cell type enhanced, 8.5 nCPM)
- GULP1: (cell type enhanced, 810.0 nCPM)
- HHATL (hedgehog acyltransferase like): (cell type enhanced, 12.8 nCPM)
- HHIPL1: (cell type enhanced, 12.8 nCPM)
- HLCS: (cell type enhanced, 571.2 nCPM)
- HMGCS2: (cell type enhanced, 285.6 nCPM)
- HOMER3: (cell type enhanced, 8.5 nCPM)
- HR: (cell type enhanced, 46.9 nCPM)
- HRH4: (cell type enhanced, 8.5 nCPM)
- HSD17B14: (cell type enhanced, 68.2 nCPM)
- HTRA1: (cell type enhanced, 268.6 nCPM)
- HUNK (hormonally up-regulated Neu-associated kinase): (cell type enhanced, 157.7 nCPM)
- HYCC1: (cell type enhanced, 264.3 nCPM)
- IMMP2L: (cell type enhanced, 2212.5 nCPM)
- INPP5K: (group enriched, 929.3 nCPM)
- INSYN2B: (cell type enhanced, 196.1 nCPM)
- ITGA6 (integrin subunit alpha 6): (cell type enhanced, 626.7 nCPM)
- ITGAV (integrin subunit alpha V): (cell type enhanced, 3065.1 nCPM)
- ITGB8 (integrin subunit beta 8): (cell type enhanced, 2285.0 nCPM)
- ITGBL1 (integrin subunit beta like 1): (cell type enhanced, 196.1 nCPM)
- ITPR1: (cell type enhanced, 524.3 nCPM)
- JCAD: (cell type enhanced, 55.4 nCPM)
- KCNE5 (potassium voltage-gated channel subfamily E regulatory subunit 5): (cell type enhanced, 4.3 nCPM)
- KCNH5: (cell type enhanced, 439.1 nCPM)
- KCNJ13: (cell type enhanced, 68.2 nCPM)
- KCNQ4: (cell type enhanced, 98.0 nCPM)
- KCNS3: (cell type enhanced, 63.9 nCPM)
- KCTD4: (cell type enriched, 72.5 nCPM)
- KIAA1614: (cell type enhanced, 46.9 nCPM)
- KIF1A: (cell type enhanced, 136.4 nCPM)
- KIF21B: (cell type enhanced, 38.4 nCPM)
- KIF25: (cell type enhanced, 38.4 nCPM)
- KIRREL2 (kirre like nephrin family adhesion molecule 2): (cell type enhanced, 29.8 nCPM)
- KLHL3: (cell type enhanced, 123.6 nCPM)
- KLHL34: (cell type enhanced, 8.5 nCPM)
- KY: (cell type enhanced, 38.4 nCPM)
- LCNL1: (cell type enhanced, 59.7 nCPM)
- LGI1: (cell type enhanced, 157.7 nCPM)
- LHX2: (cell type enhanced, 123.6 nCPM)
- LIPG: (cell type enhanced, 98.0 nCPM)
- LMNTD1: (cell type enhanced, 336.8 nCPM)
- LMO1: (cell type enhanced, 149.2 nCPM)
- LOC122455342 (testis-specific serine/proline-rich protein): (cell type enhanced, 46.9 nCPM)
- LOXL1: (cell type enhanced, 85.3 nCPM)
- LRAT: (cell type enriched, 1956.7 nCPM)
- LRATD2: (cell type enhanced, 85.3 nCPM)
- LRIT2 (leucine rich repeat, Ig-like and transmembrane domains 2): (group enriched, 12.8 nCPM)
- LRIT3: (group enriched, 17.1 nCPM)
- LRP8: (group enriched, 601.1 nCPM)
- LRRC8D: (cell type enhanced, 42.6 nCPM)
- LSR: (cell type enhanced, 362.4 nCPM)
- MAB21L1: (cell type enhanced, 85.3 nCPM)
- MAB21L2: (cell type enhanced, 12.8 nCPM)
- MAGEB17: (group enriched, 4.3 nCPM)
- MALSU1: (cell type enhanced, 221.7 nCPM)
- MANSC1 (MANSC domain containing 1): (cell type enhanced, 8.5 nCPM)
- MCHR2: (cell type enhanced, 4.3 nCPM)
- MEGF9: (cell type enhanced, 511.6 nCPM)
- MET: (cell type enhanced, 349.6 nCPM)
- MFRP: (cell type enriched, 81.0 nCPM)
- MITF: (cell type enhanced, 584.0 nCPM)
- MPDZ: (cell type enhanced, 400.7 nCPM)
- MPP2: (cell type enhanced, 38.4 nCPM)
- MRO: (cell type enhanced, 12.8 nCPM)
- MSI1: (cell type enhanced, 63.9 nCPM)
- MYCL: (cell type enhanced, 25.6 nCPM)
- MYO7A (myosin VIIA): (cell type enhanced, 81.0 nCPM)
- MYRF: (cell type enhanced, 349.6 nCPM)
- MYRFL: (cell type enhanced, 187.6 nCPM)
- MYRIP: (cell type enhanced, 5171.0 nCPM)
- NAA25: (cell type enhanced, 298.4 nCPM)
- NALCN: (cell type enhanced, 366.6 nCPM)
- NANOS1 (nanos C2HC-type zinc finger 1): (cell type enhanced, 21.3 nCPM)
- NCKAP5: (cell type enhanced, 1018.8 nCPM)
- NELL2: (cell type enhanced, 567.0 nCPM)
- NETO2: (cell type enhanced, 230.2 nCPM)
- NLK: (cell type enhanced, 989.0 nCPM)
- NOG: (group enriched, 98.0 nCPM)
- NOP9: (cell type enhanced, 4.3 nCPM)
- NPFFR1: (cell type enhanced, 29.8 nCPM)
- NPIPB11: (cell type enhanced, 46.9 nCPM)
- NRN1L: (cell type enhanced, 4.3 nCPM)
- OCA2: (cell type enhanced, 98.0 nCPM)
- OPCML: (cell type enhanced, 2067.5 nCPM)
- OR1B1: (cell type enhanced, 4.3 nCPM)
- OR51E2 (olfactory receptor family 51 subfamily E member 2): (group enriched, 42.6 nCPM)
- OR9Q1: (cell type enhanced, 4.3 nCPM)
- OSBPL1A: (cell type enhanced, 643.7 nCPM)
- OSTM1: (cell type enhanced, 247.3 nCPM)
- OTX2 (orthodenticle homeobox 2): (group enriched, 264.3 nCPM)
- PANK4: (cell type enhanced, 4.3 nCPM)
- PAQR4: (cell type enhanced, 85.3 nCPM)
- PARM1: (cell type enhanced, 230.2 nCPM)
- PCBP4: (cell type enhanced, 72.5 nCPM)
- PCDH18: (cell type enhanced, 106.6 nCPM)
- PCDHB10 (protocadherin beta 10): (cell type enhanced, 4.3 nCPM)
- PCDHB11: (cell type enhanced, 12.8 nCPM)
- PCDHB12 (protocadherin beta 12): (cell type enhanced, 4.3 nCPM)
- PCDHB13 (protocadherin beta 13): (cell type enhanced, 8.5 nCPM)
- PCDHB3: (cell type enhanced, 4.3 nCPM)
- PCMTD2: (cell type enhanced, 127.9 nCPM)
- PCP4: (cell type enhanced, 2157.1 nCPM)
- PCYT1B: (cell type enhanced, 63.9 nCPM)
- PDK2 (pyruvate dehydrogenase kinase 2): (cell type enhanced, 110.8 nCPM)
- PDPN: (cell type enhanced, 102.3 nCPM)
- PFKFB2: (cell type enhanced, 162.0 nCPM)
- PGM5: (cell type enhanced, 200.4 nCPM)
- PHACTR2: (cell type enhanced, 878.2 nCPM)
- PHKA1: (cell type enhanced, 170.5 nCPM)
- PHLPP2: (cell type enhanced, 200.4 nCPM)
- PHYHIPL: (cell type enhanced, 311.2 nCPM)
- PIP4P2: (cell type enhanced, 200.4 nCPM)
- PIP5K1B: (cell type enhanced, 626.7 nCPM)
- PITPNA: (cell type enhanced, 1334.3 nCPM)
- PKD1L2: (cell type enhanced, 59.7 nCPM)
- PKDREJ: (cell type enhanced, 4.3 nCPM)
- PKNOX2: (cell type enhanced, 225.9 nCPM)
- PLA1A: (cell type enhanced, 29.8 nCPM)
- PLA2G5: (cell type enhanced, 370.9 nCPM)
- PLAC9 (placenta associated 9): (cell type enhanced, 541.4 nCPM)
- PLCL1: (cell type enhanced, 1295.9 nCPM)
- PLD5: (group enriched, 1956.7 nCPM)
- PLEKHA7: (cell type enhanced, 656.5 nCPM)
- PLEKHB1: (cell type enhanced, 648.0 nCPM)
- PLEKHG4: (cell type enhanced, 17.1 nCPM)
- PLEKHH1: (cell type enhanced, 238.7 nCPM)
- PLEKHO2: (cell type enhanced, 4.3 nCPM)
- PMEL: (group enriched, 780.1 nCPM)
- PNMA8A: (cell type enhanced, 34.1 nCPM)
- PNPLA3: (cell type enhanced, 601.1 nCPM)
- PNPLA5: (cell type enhanced, 4.3 nCPM)
- POPDC3: (cell type enhanced, 29.8 nCPM)
- PRCD (photoreceptor disc component): (cell type enhanced, 42.6 nCPM)
- PRDM16: (cell type enhanced, 319.7 nCPM)
- PRKCQ: (cell type enhanced, 217.4 nCPM)
- PRNP: (cell type enhanced, 379.4 nCPM)
- PRSS33: (cell type enriched, 110.8 nCPM)
- PRXL2A: (cell type enhanced, 763.1 nCPM)
- PSAT1: (cell type enhanced, 98.0 nCPM)
- PSRC1: (cell type enhanced, 29.8 nCPM)
- PTGDS: (cell type enhanced, 8854.2 nCPM)
- PTPN13: (cell type enhanced, 1381.2 nCPM)
- PTPRG: (cell type enhanced, 1581.6 nCPM)
- RAB23: (cell type enhanced, 42.6 nCPM)
- RAB38: (cell type enhanced, 59.7 nCPM)
- RAB3IP: (cell type enhanced, 230.2 nCPM)
- RAB6B: (cell type enhanced, 63.9 nCPM)
- RAPGEF4: (cell type enhanced, 673.5 nCPM)
- RASGRF2: (cell type enhanced, 204.6 nCPM)
- RASL10B (RAS like family 10 member B): (cell type enhanced, 12.8 nCPM)
- RASL12: (cell type enhanced, 93.8 nCPM)
- RBM27: (cell type enhanced, 8.5 nCPM)
- RBP1: (cell type enhanced, 3103.4 nCPM)
- RCCD1: (cell type enhanced, 42.6 nCPM)
- RD3L: (cell type enhanced, 12.8 nCPM)
- RDH10: (cell type enhanced, 920.8 nCPM)
- RDH11: (cell type enhanced, 59.7 nCPM)
- RDH5: (cell type enhanced, 17.1 nCPM)
- RGL1: (cell type enhanced, 264.3 nCPM)
- RGN: (cell type enhanced, 106.6 nCPM)
- RGR: (group enriched, 2638.8 nCPM)
- RGS9BP: (group enriched, 38.4 nCPM)
- RHOBTB3: (cell type enhanced, 865.4 nCPM)
- RIPPLY3: (cell type enhanced, 4.3 nCPM)
- RLBP1: (group enriched, 2510.9 nCPM)
- RNASE1: (cell type enhanced, 2562.0 nCPM)
- RNF150: (cell type enhanced, 673.5 nCPM)
- ROR2: (cell type enhanced, 225.9 nCPM)
- RORB: (cell type enhanced, 686.3 nCPM)
- RPE65: (cell type enriched, 7170.3 nCPM)
- RRH: (group enriched, 349.6 nCPM)
- RSAD2: (cell type enhanced, 51.2 nCPM)
- RWDD2A: (cell type enhanced, 25.6 nCPM)
- S100B: (cell type enhanced, 306.9 nCPM)
- S1PR5: (cell type enhanced, 8.5 nCPM)
- SCAI (suppressor of cancer cell invasion): (cell type enhanced, 498.8 nCPM)
- SCGB1D1 (secretoglobin family 1D member 1): (cell type enhanced, 4.3 nCPM)
- SEC14L2: (cell type enhanced, 55.4 nCPM)
- SELENOW: (cell type enhanced, 1470.7 nCPM)
- SEMA3B: (cell type enhanced, 127.9 nCPM)
- SEPTIN8: (cell type enhanced, 89.5 nCPM)
- SERINC4: (cell type enhanced, 4.3 nCPM)
- SERPINF1 (serpin family F member 1): (group enriched, 4429.2 nCPM)
- SESN3 (sestrin 3): (cell type enhanced, 456.1 nCPM)
- SFRP1: (cell type enhanced, 225.9 nCPM)
- SFRP5: (cell type enhanced, 528.6 nCPM)
- SFT2D3: (cell type enhanced, 34.1 nCPM)
- SGK3: (cell type enhanced, 294.1 nCPM)
- SHANK2: (cell type enhanced, 541.4 nCPM)
- SHISA2 (shisa family member 2): (cell type enhanced, 25.6 nCPM)
- SHISA4: (cell type enhanced, 29.8 nCPM)
- SIX3: (group enriched, 221.7 nCPM)
- SLC16A1: (cell type enhanced, 38.4 nCPM)
- SLC16A12 (solute carrier family 16 member 12): (group enriched, 417.8 nCPM)
- SLC16A14: (cell type enriched, 852.6 nCPM)
- SLC16A3: (cell type enhanced, 660.8 nCPM)
- SLC16A8: (cell type enriched, 532.9 nCPM)
- SLC19A1: (cell type enhanced, 85.3 nCPM)
- SLC22A8: (group enriched, 464.7 nCPM)
- SLC23A2: (cell type enhanced, 750.3 nCPM)
- SLC24A5: (cell type enhanced, 38.4 nCPM)
- SLC25A4: (cell type enhanced, 383.7 nCPM)
- SLC27A2: (cell type enhanced, 93.8 nCPM)
- SLC29A4: (cell type enhanced, 89.5 nCPM)
- SLC2A1 (solute carrier family 2 member 1): (cell type enhanced, 362.4 nCPM)
- SLC2A12: (group enriched, 601.1 nCPM)
- SLC38A11: (cell type enhanced, 132.2 nCPM)
- SLC38A3: (cell type enhanced, 42.6 nCPM)
- SLC39A12: (group enriched, 912.3 nCPM)
- SLC39A3: (cell type enhanced, 4.3 nCPM)
- SLC3A2: (cell type enhanced, 443.3 nCPM)
- SLC45A2: (cell type enhanced, 51.2 nCPM)
- SLC46A3: (cell type enhanced, 68.2 nCPM)
- SLC4A2: (group enriched, 332.5 nCPM)
- SLC6A12: (cell type enhanced, 76.7 nCPM)
- SLC6A13: (group enriched, 733.2 nCPM)
- SLC6A15: (cell type enhanced, 89.5 nCPM)
- SLC6A20: (cell type enhanced, 392.2 nCPM)
- SLC6A6: (cell type enhanced, 289.9 nCPM)
- SLC6A9: (cell type enhanced, 51.2 nCPM)
- SLC7A10: (group enriched, 42.6 nCPM)
- SLC7A5: (cell type enhanced, 400.7 nCPM)
- SLCO1A2: (group enriched, 225.9 nCPM)
- SLCO1C1: (cell type enhanced, 370.9 nCPM)
- SMC6: (cell type enhanced, 891.0 nCPM)
- SMIM44: (cell type enhanced, 4.3 nCPM)
- SMOC2: (cell type enhanced, 196.1 nCPM)
- SOX9: (cell type enhanced, 234.5 nCPM)
- SPMAP2L: (cell type enhanced, 8.5 nCPM)
- SPTBN2: (cell type enhanced, 149.2 nCPM)
- ST3GAL5: (cell type enhanced, 558.4 nCPM)
- ST6GALNAC2: (cell type enhanced, 89.5 nCPM)
- STK31: (cell type enhanced, 55.4 nCPM)
- STOX1: (cell type enhanced, 68.2 nCPM)
- STRIP2: (cell type enhanced, 989.0 nCPM)
- SULF1: (cell type enhanced, 669.3 nCPM)
- SULT4A1: (cell type enhanced, 63.9 nCPM)
- SUSD5: (cell type enhanced, 34.1 nCPM)
- SYDE2: (cell type enhanced, 72.5 nCPM)
- SYNM: (cell type enhanced, 127.9 nCPM)
- SYT3 (synaptotagmin 3): (cell type enhanced, 4.3 nCPM)
- TAFA3: (cell type enhanced, 29.8 nCPM)
- TBKBP1: (cell type enhanced, 29.8 nCPM)
- TDRD5: (cell type enhanced, 29.8 nCPM)
- TDRD9: (cell type enhanced, 157.7 nCPM)
- TECTB: (cell type enriched, 17.1 nCPM)
- TEX2: (cell type enhanced, 456.1 nCPM)
- TIMP3: (cell type enhanced, 5848.8 nCPM)
- TLCD4 (TLC domain containing 4): (cell type enhanced, 25.6 nCPM)
- TLCD4-RWDD3: (group enriched, 85.3 nCPM)
- TM4SF18: (cell type enhanced, 21.3 nCPM)
- TMCC2: (cell type enhanced, 63.9 nCPM)
- TMEM132A: (cell type enhanced, 132.2 nCPM)
- TMEM151A: (cell type enhanced, 17.1 nCPM)
- TMEM192: (cell type enriched, 456.1 nCPM)
- TMEM268 (transmembrane protein 268): (cell type enhanced, 162.0 nCPM)
- TMEM47: (cell type enhanced, 81.0 nCPM)
- TMEM63C: (cell type enhanced, 25.6 nCPM)
- TMEM72: (cell type enhanced, 85.3 nCPM)
- TMEM86A: (cell type enhanced, 17.1 nCPM)
- TMEM98: (cell type enriched, 1206.4 nCPM)
- TNRC6A (trinucleotide repeat containing adaptor 6A): (cell type enhanced, 1244.8 nCPM)
- TPRN: (cell type enhanced, 106.6 nCPM)
- TRAM1L1: (cell type enhanced, 12.8 nCPM)
- TRIM71: (cell type enhanced, 12.8 nCPM)
- TRPM1: (group enriched, 204.6 nCPM)
- TRPM3 (transient receptor potential cation channel subfamily M member 3): (cell type enhanced, 11727.4 nCPM)
- TRPM7: (cell type enhanced, 763.1 nCPM)
- TRPV4: (cell type enhanced, 106.6 nCPM)
- TSC22D4: (cell type enhanced, 289.9 nCPM)
- TSPAN10: (cell type enriched, 379.4 nCPM)
- TTLL4: (cell type enhanced, 123.6 nCPM)
- TTR: (group enriched, 61787.5 nCPM)
- TTYH2: (cell type enhanced, 55.4 nCPM)
- TUBB4A: (cell type enhanced, 85.3 nCPM)
- TYRP1: (group enriched, 2285.0 nCPM)
- UACA: (cell type enhanced, 417.8 nCPM)
- UAP1L1: (cell type enhanced, 21.3 nCPM)
- UBAP1L: (cell type enhanced, 140.7 nCPM)
- UGT3A2: (cell type enhanced, 12.8 nCPM)
- UNC119: (cell type enhanced, 4.3 nCPM)
- USP33 (ubiquitin specific peptidase 33): (cell type enhanced, 468.9 nCPM)
- USP50: (cell type enhanced, 51.2 nCPM)
- VAT1L: (cell type enhanced, 481.7 nCPM)
- VAX2: (cell type enhanced, 12.8 nCPM)
- VEPH1: (cell type enhanced, 153.5 nCPM)
- VILL (villin like): (cell type enhanced, 102.3 nCPM)
- WFDC1: (cell type enhanced, 68.2 nCPM)
- ZFP37: (cell type enhanced, 25.6 nCPM)
- ZNF225: (cell type enhanced, 12.8 nCPM)
- ZNF385A: (cell type enhanced, 149.2 nCPM)
- ZNF467: (cell type enhanced, 34.1 nCPM)
- ZNF536: (cell type enhanced, 754.5 nCPM)
- ZNF626: (cell type enhanced, 8.5 nCPM)
- ZNF708: (cell type enhanced, 183.3 nCPM)
- ZNF714: (cell type enhanced, 89.5 nCPM)

Gene class: Elevated expression in Retinal pigment epithelial cells (cell type)
